MP_SMALL_CRICOID_CARTILAGE
Mus musculus, MSigDB 2026.2.Mm, Mammalian Phenotype Ontology

size reduction of the most inferior of the laryngeal cartilages

Exact source: MP:0030872

Members (5):
Bmp5, Chrd, Fgfrl1, Bmper, Tbx1
